Organism: Caenorhabditis elegans
Source: WormEnrichr library Coexpression Predicted GO Biological Process 2018
Set type: genes predicted for the term from their co-expression with genes already linked to it

Genes (198):
acox-1.1, haao-1, ceh-18, ace-2, sulp-7, Y70G10A.3, nhx-3, cpna-1, T02G5.7, C45E5.1, haf-4, apy-1, nduf-9, bar-1, daf-22, bckd-1B, mxl-3, C31H5.6, qdpr-1, pcp-3, mlc-2, Y105C5A.24, F56F10.1, gpd-2, mel-32,
kynu-1, aqp-7, slc-36.2, Y16B4A.2, nkb-3, gob-1, tmem-135, kcc-1, cpr-5, Y7A5A.1, aat-2, nhx-2, asp-2, Y32F6A.4, C18B2.5, inx-16, aagr-1, nhr-80, W02B12.1, pgp-3, famk-1, smp-2, dpyd-1, gba-1, ctsa-2,
mca-1, ltah-1.2, endu-2, sma-10, cbl-1, tdo-2, let-754, gsnl-1, W03D8.8, hgo-1, sma-4, gcp-2.1, C05C8.7, alp-1, asp-1, mlt-7, R07E3.1, act-5, C14H10.3, gtl-1, aldo-1, C26C6.9, mrp-1, mig-23, fshr-1,
F35C8.5, fat-1, ahcy-1, upb-1, nhx-8, cpz-2, mrp-3, vha-20, hacl-1, R102.4, zip-3, Y47G6A.5, elo-1, K12H4.7, bas-1, fat-6, pah-1, Y32F6B.1, R09F10.1, fbl-1, csq-1, pcp-2, elo-2, mlc-1, pcp-1,
adt-2, dhgd-1, erm-1, aagr-2, gpa-12, rhr-1, lfe-2, pcp-4, nspg-6, vha-4, elo-6, kcc-2, dhcr-24, twk-34, amt-4, meic-1, npr-28, C26B9.5, nuo-1, lev-11, asb-2, abt-4, pyk-2, atf-4, gas-1,
pbo-4, catp-7, ldp-1, zipt-2.1, snf-3, pgp-12, cept-1, ZC434.9, cdf-2, C37C3.2, oatr-1, T25B9.9, asp-5, hpd-1, hxk-3, sgk-1, spl-1, zipt-2.2, F35F10.1, nstp-2, prdh-1, acs-1, fat-4, ile-2, nas-37,
sptl-1, C01B10.3, asp-3, mans-2, dhs-28, srdh-1, nhl-1, gale-1, asg-2, haly-1, klf-1, catp-5, B0303.11, T16G12.1, lin-18, kin-16, acox-1.4, AC3.5, cln-3.1, vha-6, strt-10, acl-7, pept-1, F32H5.1, unc-27,
C04E12.4, slo-2, jun-1, tpi-1, tag-123, nhr-8, got-1.2, cnnm-2, pck-2, vha-16, gpd-3, trak-1, nep-2, pgp-10, bcat-1, abhd-3.2, K07E3.4, haf-9, hyl-2, pxl-1, tax-6, ctsa-3.1, gta-1

Set: phosphatidylcholine biosynthetic process (GO:0006656)
